Organism: Canis lupus familiaris
Source: Gene Ontology annotations
Aspect: biological process
Evidence codes: IBA biological aspect of ancestor

Genes annotated directly (1):
- RNF216 (ring finger protein 216): involved in, IBA

GO term: protein catabolic process, modulating synaptic transmission
Any protein degradation process, occurring at a presynapse, that regulates synaptic transmission.
Identifier: GO:0099546
Parent terms: is a protein catabolic process at synapse
Regulates: regulates chemical synaptic transmission
